Organism: Mus musculus
Source: Alliance of Genome Resources curated wild-type expression
Aspect: anatomical structure

Genes expressed here (339):
- 9430015G10Rik: (TS03, knock-in reporter) PMID:26142281
- Ace2: (TS03, immunohistochemistry) PMID:36611813
- Actb: (TS03, immunohistochemistry) PMID:21778137; (TS04, immunohistochemistry) PMID:21778137
- Actg1 (actin, gamma, cytoplasmic 1): (TS03, immunohistochemistry) PMID:21778137; (TS04, immunohistochemistry) PMID:21778137
- Adipor1: (TS03, immunohistochemistry) PMID:20663797
- Adipor2: (TS03, immunohistochemistry) PMID:20663797
- Adra2c: (TS03, immunohistochemistry) PMID:17636168; (TS03, RT-PCR) PMID:17636168
- Adrb2: (TS04, immunohistochemistry) PMID:15791602
- Akt1: (TS04, immunohistochemistry) PMID:31190160
- Alkbh8: (TS03, RT-PCR) PMID:39280612
- Aplf: (TS04, immunohistochemistry) PMID:33277378; (TS04, RT-PCR) PMID:33277378
- Aplp2: (TS04, immunohistochemistry) PMID:9707424
- Aqp3 (aquaporin 3): (TS03, immunohistochemistry) PMID:16339044; (TS04, immunohistochemistry) PMID:12679107
- Aqp8 (aquaporin 8): (TS04, immunohistochemistry) PMID:12679107
- Aqp9: (TS04, immunohistochemistry) PMID:12679107
- Atf1: (TS03, immunohistochemistry) PMID:19776387
- Atf4: (TS04, immunohistochemistry) PMID:19129515
- Atp1a1 (ATPase, Na+/K+ transporting, alpha 1 polypeptide): (TS04, immunohistochemistry) PMID:10837135; (TS03, immunohistochemistry) PMID:15147760
- Atp1a3 (ATPase, Na+/K+ transporting, alpha 3 polypeptide): (TS04, immunohistochemistry) PMID:10837135
- Atp1b1: (TS04, immunohistochemistry) PMID:10837135
- Atp1b2: (TS04, immunohistochemistry) PMID:10837135
- Atp1b3: (TS04, immunohistochemistry) PMID:10837135
- Atrx: (TS04, immunohistochemistry) PMID:27863708; (TS03, immunohistochemistry) PMID:31029404
- Bap1: (TS04, western) PMID:41851118
- Bcas2: (TS04, immunohistochemistry) PMID:26428007
- Bcl2: (TS04, immunohistochemistry) PMID:21248291
- Bcl2l10: (TS04, immunohistochemistry) PMID:36341977
- Bend3: (TS03, immunohistochemistry) PMID:35974030
- Bmp2: (TS04, immunohistochemistry) PMID:33614644
- Brd2: (TS04, immunohistochemistry) PMID:35264162
- Brd4: (TS04, immunohistochemistry) PMID:35264162
- Bsg (basigin): (TS03, immunohistochemistry) PMID:18385447
- Bysl: (TS04, immunohistochemistry) PMID:17055491
- Bzw1 (basic leucine zipper and W2 domains 1): (TS03, immunohistochemistry) PMID:36333315
- Casp8: (TS04, RT-PCR) PMID:20336607; (TS04, immunohistochemistry) PMID:20336607
- Cat: (TS03, immunohistochemistry) PMID:18385447
- Ccm2: (TS03, immunohistochemistry) PMID:17214902
- Ccna2: (TS03, immunohistochemistry) PMID:10864467; (TS04, knock-in reporter) PMID:8988174
- Ccnt1: (TS04, immunohistochemistry) PMID:21639898
- Cd2ap: (TS03, knock-in reporter) PMID:26142281
- Cdc25a: (TS03, RT-PCR) PMID:36563685
- Cdc42: (TS03, immunohistochemistry) PMID:17154294
- Cdh1: (TS03, immunohistochemistry) PMID:15977177; (TS03, immunohistochemistry) PMID:31444221; 5 more
- Cdk11b: (TS03, knock-in reporter) PMID:26142281
- Cdk12: (TS04, immunohistochemistry) PMID:26658019
- Cdk9: (TS04, immunohistochemistry) PMID:21639898
- Cdkn1a: (TS04, immunohistochemistry) PMID:32253738
- Cdx2: (TS04, immunohistochemistry) PMID:19289085; (TS04, immunohistochemistry) PMID:18067887; 9 more
- Celf1: (TS04, knock-in reporter) PMID:17130239
- Cers6: (TS03, knock-in reporter) PMID:26142281
- Cfl1: (TS04, immunohistochemistry) PMID:19751773
- Cgn: (TS03, immunohistochemistry) PMID:8325238; (TS04, immunohistochemistry) PMID:8325238
- Chd1: (TS04, immunohistochemistry) PMID:26092847
- Cpsf6: (TS03, immunohistochemistry) PMID:36563685; (TS03, RT-PCR) PMID:36563685
- Cpsf7: (TS03, RT-PCR) PMID:36563685; (TS03, immunohistochemistry) PMID:36563685
- Crb3: (TS03, immunohistochemistry) PMID:29155075
- Crebbp: (TS04, RT-PCR) PMID:41811946
- Crebrf: (TS03, immunohistochemistry) PMID:23400243
- Crebzf: (TS03, RT-PCR) PMID:24325733; (TS03, immunohistochemistry) PMID:24325733
- Cstf1: (TS03, RT-PCR) PMID:36563685
- Ctnna1: (TS04, immunohistochemistry) PMID:11025210; (TS03, knock-in reporter) PMID:26142281; 1 more
- Ctnnb1: (TS03, immunohistochemistry) PMID:15366019; (TS03, immunohistochemistry) PMID:17544522; 2 more
- Cxadr: (TS03, immunohistochemistry) PMID:27226313
- Cxcl14: (TS04, immunohistochemistry) PMID:19626669
- Cyp51: (TS03, immunohistochemistry) PMID:19007561
- Daxx: (TS03, immunohistochemistry) PMID:31029404
- Dazl: (TS04, immunohistochemistry) PMID:17761180
- Dcaf13: (TS04, RT-PCR) PMID:30111536; (TS04, western) PMID:30111536; 1 more
- Dcpp1 (demilune cell and parotid protein 1): (TS04, immunohistochemistry) PMID:16239302
- Ddb1: (TS04, western) PMID:30111536
- Ddx1: (TS04, immunohistochemistry) PMID:35778392
- Dkk1: (TS03, immunohistochemistry) PMID:18068158
- Dnmt1: (TS04, immunohistochemistry) PMID:18221528; (TS04, immunohistochemistry) PMID:11290321; 1 more
- Dnmt3a: (TS03, immunohistochemistry) PMID:29027601
- Dnmt3b: (TS03, immunohistochemistry) PMID:29027601; (TS03, immunohistochemistry) PMID:18814855
- Dppa2: (TS03, immunohistochemistry) PMID:34878123
- Dppa3: (TS03, RNA in situ) PMID:18500982; (TS04, immunohistochemistry) PMID:11900980
- Dppa4: (TS03, immunohistochemistry) PMID:34878123
- Dppa5a: (TS04, immunohistochemistry) PMID:16872451; (TS04, RNA in situ) PMID:16872451
- Dsc2: (TS04, RT-PCR) PMID:7536656
- Dvl3: (TS04, western) PMID:17005174
- DXPas34: (TS04, RNA in situ) PMID:10567576
- Eif1a: (TS04, immunohistochemistry) PMID:34405343
- Eif2s2: (TS03, RNA in situ) PMID:18500982
- Elavl1: (TS03, immunohistochemistry) PMID:15237213; (TS03, RT-PCR) PMID:15237213
- Elavl2: (TS03, immunohistochemistry) PMID:15237213; (TS03, RT-PCR) PMID:15237213
- Ell3: (TS04, immunohistochemistry) PMID:37591949
- Ep300: (TS03, immunohistochemistry) PMID:39080296; (TS04, RT-PCR) PMID:41811946
- Eras: (TS04, RT-PCR) PMID:26269429
- Esrrb: (TS03, RT-PCR) PMID:27015307; (TS04, RT-PCR) PMID:27015307
- Etf1: (TS03, RT-PCR) PMID:36563685
- Ezh2 (enhancer of zeste 2 polycomb repressive complex 2 subunit): (TS03, immunohistochemistry) PMID:35974030
- Faf1: (TS03, immunohistochemistry) PMID:11731229; (TS04, immunohistochemistry) PMID:28630100
- Fbl: (TS04, immunohistochemistry) PMID:16855206
- Fgfr2: (TS03, RNA in situ) PMID:10415357; (TS03, immunohistochemistry) PMID:10415357
- Fn1: (TS04, immunohistochemistry) PMID:23021200
- Fos: (TS04, immunohistochemistry) PMID:21248291
- Foxg1: (TS04, immunohistochemistry) PMID:37536505
- Foxh1: (TS03, immunohistochemistry) PMID:27432806
- Foxo1: (TS03, immunohistochemistry) PMID:25929834
- Foxo3: (TS03, immunohistochemistry) PMID:25929834
- Foxo4: (TS03, immunohistochemistry) PMID:25929834
- Fst: (TS03, RNA in situ) PMID:7848838
- Fut4: (TS03, immunohistochemistry) PMID:281705
- Fxyd2: (TS03, immunohistochemistry) PMID:9396759
- Fzr1: (TS04, western) PMID:23097041
- Gata2: (TS03, immunohistochemistry) PMID:28232602
- Gata3 (GATA binding protein 3): (TS04, immunohistochemistry) PMID:20081188
- Gata6: (TS03, immunohistochemistry) PMID:27292645; (TS03, immunohistochemistry) PMID:23193166; 4 more
- Ghr: (TS03, immunohistochemistry) PMID:9144201
- Gja5: (TS03, immunohistochemistry) PMID:8631157
- Gjb5: (TS03, immunohistochemistry) PMID:8631157
- Gm45011 (predicted gene 45011): (TS04, RT-PCR) PMID:30550787; (TS03, RNA in situ) PMID:30550787
- Gmnn: (TS03, immunohistochemistry) PMID:16847348
- Grn: (TS03, immunohistochemistry) PMID:10625564
- Gtf2ird1 (general transcription factor II I repeat domain-containing 1): (TS04, immunohistochemistry) PMID:12971990; (TS03, immunohistochemistry) PMID:12971990
- H1f0 (H1.0 linker histone): (TS04, immunohistochemistry) PMID:9499577
- H2ac1 (H2A clustered histone 1): (TS04, immunohistochemistry) PMID:24506885
- H2ax: (TS03, immunohistochemistry) PMID:26876348
- H2az1: (TS04, RT-PCR) PMID:28663368
- H2bc1: (TS04, immunohistochemistry) PMID:24506885
- Hdac1: (TS04, immunohistochemistry) PMID:12032080; (TS04, immunohistochemistry) PMID:18501342; 2 more
- Hdac2: (TS04, RT-PCR) PMID:18501342; (TS04, western) PMID:18501342; 1 more
- Hdac3: (TS04, western) PMID:18501342; (TS04, RT-PCR) PMID:18501342; 1 more
- Herpud1: (TS04, immunohistochemistry) PMID:19129515
- Hif1a: (TS04, immunohistochemistry) PMID:27148974
- Hjurp: (TS03, knock-in reporter) PMID:26142281
- Hk2: (TS03, RNA in situ) PMID:18500982
- Hmgb1: (TS03, immunohistochemistry) PMID:17290427
- Hoxa3: (TS03, RT-PCR) PMID:21567651
- Hoxb9: (TS03, RT-PCR) PMID:21567651
- Hoxc9: (TS03, RT-PCR) PMID:21567651
- Hspa5: (TS04, immunohistochemistry) PMID:19129515
- Hspa9: (TS03, immunohistochemistry) PMID:7577442
- Hspb1 (heat shock protein family B (small) member 1): (TS04, immunohistochemistry) PMID:11774370
- Igf2bp2: (TS03, immunohistochemistry) PMID:31406667
- Igf2r: (TS04, knock-in reporter) PMID:9076684
- Igfbp1: (TS03, RT-PCR) PMID:9093203
- Igfbp2: (TS03, RT-PCR) PMID:9093203
- Igfbp3: (TS03, RT-PCR) PMID:9093203
- Igfbp4: (TS03, RT-PCR) PMID:9093203
- Igfbp6: (TS03, RT-PCR) PMID:9093203
- Ing1: (TS03, RT-PCR) PMID:15237213
- Iqgap1: (TS04, immunohistochemistry) PMID:14516655; (TS03, immunohistochemistry) PMID:14516655
- Itpkc: (TS03, knock-in reporter) PMID:26142281
- Kazn: (TS04, immunohistochemistry) PMID:16086310
- Kcnh2: (TS03, immunohistochemistry) PMID:14668215
- Kcnn3: (TS03, immunohistochemistry) PMID:22416006
- Khdc1a: (TS04, immunohistochemistry) PMID:20668163; (TS03, immunohistochemistry) PMID:20668163
- Khdc1b: (TS04, immunohistochemistry) PMID:20668163; (TS03, immunohistochemistry) PMID:20668163
- Khdc3 (KH domain containing 3, subcortical maternal complex member): (TS03, immunohistochemistry) PMID:18057100
- Kif11 (kinesin family member 11): (TS04, immunohistochemistry) PMID:18474226; (TS04, knock-in reporter) PMID:18474226
- Klf4: (TS04, immunohistochemistry) PMID:29593216
- Klf5: (TS04, immunohistochemistry) PMID:18653541; (TS04, immunohistochemistry) PMID:18983969
- Kremen1: (TS03, immunohistochemistry) PMID:18068158
- Krt8: (TS04, immunohistochemistry) PMID:18067887
- L3mbtl1: (TS04, immunohistochemistry) PMID:27081692
- L3mbtl2: (TS04, immunohistochemistry) PMID:27081692
- Lefty2: (TS03, RNA in situ) PMID:18500982
- Lep: (TS04, immunohistochemistry) PMID:9464852
- Lin28a: (TS04, immunohistochemistry) PMID:23172912
- Lnx2: (TS04, RT-PCR) PMID:36674899
- Lsm14b: (TS03, RT-PCR) PMID:37889087
- Ltf: (TS04, immunohistochemistry) PMID:10098524; (TS04, RNA in situ) PMID:10098524; 1 more
- Map2k3: (TS03, immunohistochemistry) PMID:17214902
- Map2k4: (TS03, immunohistochemistry) PMID:17214902
- Map2k6: (TS03, immunohistochemistry) PMID:17214902
- Map3k3: (TS03, immunohistochemistry) PMID:17214902
- Mapk1 (mitogen-activated protein kinase 1): (TS03, immunohistochemistry) PMID:23123966; (TS04, western) PMID:30111536
- Mapk3: (TS04, western) PMID:30111536; (TS03, immunohistochemistry) PMID:23123966
- Mbd3: (TS04, immunohistochemistry) PMID:17287250
- Mbtd1: (TS03, RT-PCR) PMID:15237213
- Mcl1: (TS04, RNA in situ) PMID:10640272
- Meg3: (TS03, RT-PCR) PMID:26005002; (TS03, RNA in situ) PMID:26005002
- Mfn2: (TS04, immunohistochemistry) PMID:16083859
- Mir203: (TS04, RT-PCR) PMID:41811946
- Mirg: (TS03, RT-PCR) PMID:26005002; (TS03, RNA in situ) PMID:26005002
- Mnat1 (menage a trois 1): (TS04, immunohistochemistry) PMID:11387217
- Mpdz: (TS03, immunohistochemistry) PMID:29155075
- Myh10 (myosin, heavy polypeptide 10, non-muscle): (TS04, RT-PCR) PMID:33871354; (TS04, immunohistochemistry) PMID:33871354
- Myh9: (TS04, immunohistochemistry) PMID:33871354; (TS04, RT-PCR) PMID:33871354
- Nanog: (TS03, immunohistochemistry) PMID:27292645; (TS03, immunohistochemistry) PMID:18467660; 12 more
- Nlrp2: (TS04, immunohistochemistry) PMID:28630100
- Nlrp4f: (TS04, immunohistochemistry) PMID:31575650
- Nlrp5: (TS04, immunohistochemistry) PMID:18804437; (TS04, western) PMID:18804437; 1 more
- Nlrp9b: (TS03, immunohistochemistry) PMID:26411641
- Noc4l: (TS03, immunohistochemistry) PMID:28012024
- Nodal: (TS03, RNA in situ) PMID:21047506
- Nop2: (TS04, immunohistochemistry) PMID:26632338
- Npm1: (TS04, immunohistochemistry) PMID:23172912; (TS04, immunohistochemistry) PMID:16855206; 2 more
- Npm2: (TS04, immunohistochemistry) PMID:17044029
- Nr6a1: (TS04, immunohistochemistry) PMID:12493724
- Nsrp1: (TS03, immunohistochemistry) PMID:34037780
- Nucleolin: (TS04, immunohistochemistry) PMID:2100262
- Nudt21: (TS03, immunohistochemistry) PMID:36563685; (TS03, RT-PCR) PMID:36563685
- Nup85: (TS03, knock-in reporter) PMID:26142281
- Obox6: (TS04, immunohistochemistry) PMID:17676645
- Ooep: (TS04, immunohistochemistry) PMID:18804437; (TS04, western) PMID:18804437
- Oog1: (TS04, RT-PCR) PMID:16580637
- Oprd1: (TS03, immunohistochemistry) PMID:24855103
- Oprk1: (TS03, immunohistochemistry) PMID:24855103
- Oprm1: (TS03, immunohistochemistry) PMID:24855103
- Otx2 (orthodenticle homeobox 2): (TS04, immunohistochemistry) PMID:35264162; (TS03, immunohistochemistry) PMID:27292645
- Padi1: (TS04, immunohistochemistry) PMID:27929094
- Padi2: (TS04, immunohistochemistry) PMID:27929094
- Padi3: (TS04, immunohistochemistry) PMID:27929094
- Padi4: (TS04, immunohistochemistry) PMID:27929094
- Pals1: (TS03, immunohistochemistry) PMID:29155075
- Patj: (TS03, immunohistochemistry) PMID:29155075
- Pcsk1: (TS04, immunohistochemistry) PMID:16163737
- Pdcd11: (TS03, knock-in reporter) PMID:26142281
- Pfn1: (TS03, knock-in reporter) PMID:17049405
- Pias4: (TS04, immunohistochemistry) PMID:17991485; (TS03, immunohistochemistry) PMID:17991485
- Pkd1: (TS03, immunohistochemistry) PMID:10213389
- Pla2g4c: (TS04, immunohistochemistry) PMID:15950603
- Platr4: (TS04, RT-PCR) PMID:36347239; (TS03, RNA in situ) PMID:36347239
- Plekhg3: (TS03, knock-in reporter) PMID:26142281
- Pold2 (polymerase (DNA directed), delta 2, regulatory subunit): (TS03, immunohistochemistry) PMID:36528861
- Polg: (TS03, knock-in reporter) PMID:26142281
- Pou5f1: (TS03, immunohistochemistry) PMID:21159818; (TS03, immunohistochemistry) PMID:22206758; 17 more
- Ppard: (TS04, immunohistochemistry) PMID:17328923
- Ppia: (TS04, RT-PCR) PMID:28663368
- Ppp1r15b: (TS03, RNA in situ) PMID:18500982
- Pramel6: (TS03, RNA in situ) PMID:18500982
- Pramel7: (TS03, RNA in situ) PMID:18500982
- Prkca: (TS03, immunohistochemistry) PMID:10882525
- Prkcd: (TS03, immunohistochemistry) PMID:10882525
- Prkcg: (TS03, immunohistochemistry) PMID:10882525
- Prkci: (TS03, immunohistochemistry) PMID:10882525
- Prkcz: (TS04, immunohistochemistry) PMID:18067887; (TS03, immunohistochemistry) PMID:10882525
- Prkd1: (TS03, immunohistochemistry) PMID:10882525
- Prmt5: (TS03, immunohistochemistry) PMID:21159818
- Prss28: (TS03, RNA in situ) PMID:11425330
- Psmc4: (TS03, RT-PCR) PMID:15237213; (TS03, immunohistochemistry) PMID:15237213
- Ptgis: (TS04, immunohistochemistry) PMID:17328923
- Ptgs1: (TS04, immunohistochemistry) PMID:17328923
- Ptgs2: (TS04, immunohistochemistry) PMID:17328923
- Ptk2b: (TS04, immunohistochemistry) PMID:27086609; (TS03, immunohistochemistry) PMID:27086609
- Rab13: (TS04, immunohistochemistry) PMID:11025210; (TS03, immunohistochemistry) PMID:11025210
- Rac1: (TS03, immunohistochemistry) PMID:14516655; (TS04, immunohistochemistry) PMID:14516655
- Racgap1: (TS04, knock-in reporter) PMID:11287179
- Rad51: (TS03, immunohistochemistry) PMID:26876348
- Rag1: (TS03, RT-PCR) PMID:8934654
- Ralgds: (TS04, RT-PCR) PMID:16580637; (TS04, immunohistochemistry) PMID:16580637
- Rbbp4: (TS03, immunohistochemistry) PMID:32285100
- Rbfox2: (TS03, knock-in reporter) PMID:26142281
- Rhox5: (TS04, immunohistochemistry) PMID:7958444; (TS03, RNA in situ) PMID:18500982
- Rian: (TS03, RT-PCR) PMID:26005002; (TS03, RNA in situ) PMID:26005002
- Rif1: (TS03, immunohistochemistry) PMID:15042697
- Rnf2: (TS04, immunohistochemistry) PMID:35640597
- Rpa2: (TS03, immunohistochemistry) PMID:26876348
- Rprd2: (TS03, knock-in reporter) PMID:26142281
- Rps6: (TS03, immunohistochemistry) PMID:39461340
- Rtcb: (TS04, RT-PCR) PMID:36178098
- Rybp: (TS04, immunohistochemistry) PMID:27081692
- Sall4: (TS04, knock-in reporter) PMID:19476507
- Sarnp: (TS03, knock-in reporter) PMID:26142281
- Senp2: (TS03, knock-in reporter) PMID:26142281
- Shc1: (TS03, immunohistochemistry) PMID:27385725
- Siah1a: (TS03, immunohistochemistry) PMID:22132158
- Sin3a: (TS03, immunohistochemistry) PMID:22206758
- Skp2: (TS03, RNA in situ) PMID:18500982
- Slc16a3: (TS03, immunohistochemistry) PMID:18385447
- Slc16a7: (TS03, immunohistochemistry) PMID:18385447
- Slc2a1: (TS04, immunohistochemistry) PMID:9108057
- Slc2a3: (TS04, immunohistochemistry) PMID:9108057; (TS03, immunohistochemistry) PMID:9108057
- Slc38a1: (TS03, immunohistochemistry) PMID:27373508
- Slc38a2 (solute carrier family 38, member 2): (TS03, immunohistochemistry) PMID:27373508
- Slc6a19: (TS03, immunohistochemistry) PMID:36611813
- Slc6a4: (TS03, RT-PCR) PMID:15858217
- Smad2: (TS03, immunohistochemistry) PMID:21145499
- Smad3: (TS03, immunohistochemistry) PMID:21145499
- Smchd1: (TS04, knock-in reporter) PMID:33186096
- Smg1 (SMG1 nonsense mediated mRNA decay associated PI3K related kinase): (TS03, RT-PCR) PMID:36563685
- Smg6 (SMG6 nonsense mediated mRNA decay factor): (TS03, RT-PCR) PMID:36563685
- Smn1: (TS03, immunohistochemistry) PMID:35848514
- Smyd3: (TS04, immunohistochemistry) PMID:25918436
- Snai1: (TS03, immunohistochemistry) PMID:25092544; (TS03, RT-PCR) PMID:20046880; 1 more
- Snai2: (TS03, immunohistochemistry) PMID:25092544; (TS04, immunohistochemistry) PMID:20046880; 1 more
- Snd1 (staphylococcal nuclease and tudor domain containing 1): (TS03, immunohistochemistry) PMID:23571754
- Sox2: (TS03, RNA in situ) PMID:12514105; (TS03, immunohistochemistry) PMID:31444221; 3 more
- Sox21: (TS03, RT-PCR) PMID:27015307; (TS04, RT-PCR) PMID:27015307
- Src: (TS03, immunohistochemistry) PMID:21901128
- Stat3: (TS04, immunohistochemistry) PMID:9464852
- Stx2: (TS03, RNA in situ) PMID:15685636
- Sumo1: (TS03, immunohistochemistry) PMID:34875212; (TS04, immunohistochemistry) PMID:34875212
- Sumo2: (TS04, immunohistochemistry) PMID:34875212; (TS03, immunohistochemistry) PMID:34875212
- Sumo3: (TS04, immunohistochemistry) PMID:34875212; (TS03, immunohistochemistry) PMID:34875212
- Supt6: (TS03, knock-in reporter) PMID:26142281
- Surf6: (TS04, immunohistochemistry) PMID:16855206
- Tacc2: (TS03, RT-PCR) PMID:15237213
- Tacc3: (TS03, RT-PCR) PMID:15237213
- Taf8: (TS03, knock-in reporter) PMID:11076765
- Tardbp: (TS03, immunohistochemistry) PMID:20014337
- Tcea3: (TS03, immunohistochemistry) PMID:23169579
- Tcf7l1: (TS03, immunohistochemistry) PMID:18467660
- Tead1: (TS04, immunohistochemistry) PMID:18083014
- Tes: (TS04, knock-in reporter) PMID:17937400
- Tet1: (TS03, immunohistochemistry) PMID:20639862; (TS04, knock-in reporter) PMID:28504700
- Tfap2c: (TS03, immunohistochemistry) PMID:20404091
- Tgfb1: (TS03, immunohistochemistry) PMID:1577201; (TS03, RT-PCR) PMID:11675471
- Tgfb2: (TS03, immunohistochemistry) PMID:1577201
- Tgfb3: (TS03, immunohistochemistry) PMID:1577201
- Tgfbr1: (TS03, RT-PCR) PMID:11675471; (TS03, immunohistochemistry) PMID:11675471
- Tgfbr2: (TS03, immunohistochemistry) PMID:11675471
- Tinagl1: (TS04, immunohistochemistry) PMID:23021200
- Tjp1: (TS03, immunohistochemistry) PMID:18423437; (TS03, immunohistochemistry) PMID:11025210; 2 more
- Tjp2: (TS03, immunohistochemistry) PMID:18817772; (TS04, immunohistochemistry) PMID:21601268; 2 more
- Tle6: (TS04, immunohistochemistry) PMID:18804437; (TS04, western) PMID:18804437
- Tlr2 (toll-like receptor 2): (TS03, immunohistochemistry) PMID:21385270
- Tlr4: (TS03, immunohistochemistry) PMID:21385270
- Tmem50b: (TS03, knock-in reporter) PMID:26142281
- Tnks: (TS04, RT-PCR) PMID:32442396
- Tnks2: (TS04, RT-PCR) PMID:32442396
- Toe1: (TS03, immunohistochemistry) PMID:36257135
- Tppp3: (TS03, immunohistochemistry) PMID:29901777
- Trim24: (TS03, RNA in situ) PMID:16880268; (TS04, RNA in situ) PMID:16880268; 1 more
- Ube2i: (TS03, immunohistochemistry) PMID:15237213
- Ubtfl1: (TS03, immunohistochemistry) PMID:19915186
- Ugcg: (TS04, knock-in reporter) PMID:12417405
- Use1: (TS04, RNA in situ) PMID:16939003
- Usp16: (TS04, immunohistochemistry) PMID:35640597; (TS04, western) PMID:35640597; 1 more
- Vcp: (TS04, immunohistochemistry) PMID:30476006; (TS03, immunohistochemistry) PMID:30476006
- Wdr74: (TS04, immunohistochemistry) PMID:21799883
- Wdr82: (TS04, immunohistochemistry) PMID:21123813
- Wwtr1: (TS04, immunohistochemistry) PMID:19289085
- Xbp1: (TS03, western) PMID:22808162; (TS03, immunohistochemistry) PMID:22808162; 1 more
- Xist (inactive X specific transcripts): (TS04, RNA in situ) PMID:10567576
- Xpo1: (TS03, RT-PCR) PMID:15237213; (TS03, immunohistochemistry) PMID:15237213
- Yaf2: (TS04, immunohistochemistry) PMID:27081692
- Yap1 (yes-associated protein 1): (TS03, immunohistochemistry) PMID:19289085; (TS03, immunohistochemistry) PMID:21145499; 1 more
- Yes1: (TS03, immunohistochemistry) PMID:21901128
- Yy1: (TS03, immunohistochemistry) PMID:37532472
- Zcchc8: (TS03, immunohistochemistry) PMID:31747613
- Zfp42: (TS03, RT-PCR) PMID:22897771; (TS04, immunohistochemistry) PMID:21530438; 1 more
- Zfp868: (TS03, knock-in reporter) PMID:26142281
- Zfp979 (zinc finger protein 979): (TS03, knock-in reporter) PMID:26142281
- Znhit1 (zinc finger, HIT domain containing 1): (TS04, immunohistochemistry) PMID:42083516
- Zscan10: (TS03, immunohistochemistry) PMID:17628018

Structure: compacted morula
Identifier: EMAPA:16040
Parent terms: is a early embryo; part of morula-stage conceptus
